Organism: Rattus norvegicus
Source: miEAA, GO Annotations indirect mature

microRNAs (20):
- rno-let-7a-5p
- rno-miR-1-3p
- rno-miR-101a-3p
- rno-miR-107-3p
- rno-miR-128-3p
- rno-miR-181a-5p
- rno-miR-18a-5p
- rno-miR-199a-5p
- rno-miR-206-3p
- rno-miR-208a-3p
- rno-miR-21-5p
- rno-miR-27a-3p
- rno-miR-30a-5p
- rno-miR-30b-5p
- rno-miR-30c-5p
- rno-miR-34a-5p
- rno-miR-378a-3p
- rno-miR-433-3p
- rno-miR-7a-5p
- rno-miR-7b

microRNA set: nuclear body (GO:0016604)
